# PD082857

Organism: Homo sapiens
Source: Probes & Drugs

Targets (4):
- PRE2: inhibitor; covalent
- PSMB1 (proteasome 20S subunit beta 1): biochemical pActivity 5.62
- PSMB2 (proteasome 20S subunit beta 2): biochemical pActivity 5.72
- PSMB5 (proteasome 20S subunit beta 5): covalent; biochemical pActivity 8.24
